Disease: Aland Island eye disease
Species: Drosophila melanogaster
Database: Alliance of Genome Resources disease annotations
Description: An eye disease characterized by fundus hypopigmentation, decreased visual acuity, nystagmus, astigmatism, myopia and defective darkness adaptation and has material basis in mutation in the CACNA1F gene.
Identifier: DOID:0050630
Synonyms: AIED; Forsius-Eriksson syndrome; Forsius-Eriksson type ocular albinism; ocular albinism, type II
Parent terms: is a X-linked recessive disease; is a retinal disease; is a Albinism
Evidence codes: IEA electronic annotation

Associated genes (1):
- Ca-alpha1D (Ca[2+]-channel protein alpha[[1]] subunit D): implicated via orthology, IEA based on CACNA1F (Hsa)
